THAP12 (THAP domain containing 12)
Homo sapiens, ChEA3 tissue library, innate immunity

Content: genes co-expressed with the factor in samples of this tissue

Co-expressed genes (300):
POGK, UHMK1, AHCTF1, ARFGEF2, WAPL, UBE3C, PDS5A, TOMM70, NUP153, AP1G1, ATMIN, ICE1, STT3B, AHNAK, MTPN, ABCB10, SCAF11, ZHX1, MTREX, UTP20, HEATR1, NUFIP2, BTBD1, NUP205, DHX15,
RANBP2, RP11-177C12.1, NIN, LBR, CNOT1, ABCE1, DCLRE1A, BAZ1B, PPIP5K2, UBA2, ZFP91, CLTC, TRAPPC8, KCTD20, ARFGEF1, DNAJC21, PPP6R3, CBFB, CTD-2561J22.2, TOPBP1, STRN, ZBTB33, RAD23B, DHX9, SUZ12,
API5, IPO7, MAP3K2, TRIP12, TAF5L, XRN2, DDI2, AQR, PRP4K, DEK, PAPOLA, CSE1L, PRPF8, ATP11B, LARP4, EPB41, VIRMA, TSSK5P, TRUB1, ATAD2, UBQLN1, WRN, DPP8, TGFBRAP1, OSBPL8,
CHUK, TMX2P1, TDG, PAK2, OTULIN, SP3, TASOR2, PGAM5, HSPA8, SIGLEC29P, VPS50, CAND1, WASHC5, ITCH, FAM20B, IDE, AP4E1, ZNF137P, MAPK1, ROCK1, ESYT2, CTAGE7P, CAB39, CTCF, SIGLEC28P,
MTDH, RPS6KA3, PRAC2, SF3B3, TPP2, DDX18, XPO4, NOL11, AC005682.6, SNX18P7, INO80, RBL1, KMT5A, DDX46, DDB1, URB2, SFMBT2, ZBTB1, ACAP2, GEMIN5, NIP7, NFATC3, ASPM, PPP4R3B, FAR1,
GUF1, WDR82, BLTP3B, MLLT10, NANP, XPO1, BAIAP2L1, RP4-657E11.10, BRI3BP, SACM1L, SF3B1, FAM91A1, GALNT1, GABPA, DNM1L, HECTD1, CYB5B, ATP2A2, TASOR, RP3-468K18.6, EPRS1, IFITM5, DHX29, SKIC3, RP11-540B6.3,
ZNF761, PBK, NOM1, MED23, PIKFYVE, RANBP9, USP7, KIF14, VN1R83P, TMPO, RFWD3, DYRK2, CCDC68, LPGAT1, CDV3, DNAJC13, POLR2B, CPT1A, IQGAP1, C1QL3, GINS1, DOCK11, NARS1, EDEM3, UBR3,
ANKRD17, PPP1CC, DDN, HOOK3, SMC2, DDX21, TOP2A, CEP55, GLT1D1, SDAD1, TRDC, PIGCP1, SCYL2, TMED8, TRDJ3, SNRNP48, CIP2A, TRRAP, ZNF705EP, RP11-325P15.1, HACD2, DCAF7, ADAM10, EFCAB14, ONECUT2,
RBM27, MPHOSPH9, NNT, RCOR1, RP11-551L14.8, HSP90AB1, BIRC6, ASXL2, EFR3A, KLHL2, AL109923.1, FANCM, MTMR12, DMXL1, FAM81A, PIGN, SLC38A2, PAXBP1, ODR4, MNX1, NUP155, CEP350, AURKA, HMMR, PSME4,
UGGT1, NAA50, NUP50, LCT, STIL, ZBTB34, ZBED4, PDCD11, FRYL, ANKRD40, SNX5, QTRT2, CDC25A, GAS2, PUS7, LRPPRC, XPO5, NUP133, SMARCAD1, SLFN13, WASHC4, TCL1B, HOXB4, SHLD2, ANAPC1,
C5orf34, WDR75, TFDP1, MANEA, SHCBP1, NCAPG2, TRDJ2, KNL1, CCDC88A, MTRR, SP1, VN1R42P, NDC1, AC108463.2, SLC7A6, WDR36, RP11-381E24.1, TRDJ4, LTN1, SLC30A5, PARPBP, CDCA2, MAN2A1, MED1, ATM,
EEA1, XRCC5, RAPGEF6, KIF11, CCT5, FAM13B, NOP9, KPNA2, RNF111, ARF3, GSPT1, MALT1, CASP8AP2, AC021106.1, PPP3R1, RP11-520B13.8, IREB2, MIEF1, NUF2, NCAPD3, ATL2, MON2, RBM12, USP1, RIF1
